TERB1 (telomere repeat binding bouquet formation protein 1)
Homo sapiens, ChEA3 tissue library, muscle

Content: genes co-expressed with the factor in samples of this tissue

Co-expressed genes (300):
AC111200.2, RP11-570L14.1, PRR19, AP006285.1, AP006285.2, HMGB1P39, ZNF157, HMGB1P8, STMND1, ANKRD62, COX6B2, KLK10, TBC1D30, RP11-52B19.10, SPATA31C1, PRLHR, DIRAS2, PRAM1, SPATA31A7, AC017081.1, AC017081.3, PDCD6IPP2, SLAMF6, AF111168.1, BNIP3P28,
AL023875.1, MS4A10, ACOXL, BNIP3P37, TMEM78, LINC03042, ADAM3A, AC105339.1, AC027612.3, KCNG4, ZNF208, AKR1D1, ZNF257, RHBG, ZNF90P3, HAMP, MORN3, CFHR3, CCDC27, RP11-820K3.3, UGT2B15, FFAR1, NOTO, TPM4P1, CIBAR1P2,
AC016712.1, RP11-586D19.1, CTC-539A10.7, TBC1D27P, MOGAT3, TBX6, VWA5B1, IZUMO1, GRAMD4P7, ERICH3, NEK5, OR4F13P, AMD1P4, PMCHL1, DNAH9, AP005901.1, GPR26, CASP16P, DLEC1, RP11-583F2.1, NDE1P2, IAPP, RP11-77H9.1, ABCC11, RP11-480I12.9,
CRX, DMBT1L1, TAS2R4, SLC36A3, ATP1B1P1, RPL21P135, ECT2L, XKR5, HADHAP1, SPATA21, ANKRD30B, NPM1P37, RPSAP36, RP11-346M5.1, RPL23AP32, MRPS17P1, RINL, RPL7P52, CTC-543D15.1, TPT1P10, BTF3P12, SEC14L4, AC010412.1, AC022405.1, RPS4XP14,
EIF4BP5, INSL3, MYCBPAP, RP11-483G21.3, AQP6, ZNF99, RP11-133N21.7, DBIL5P2, AC019109.1, TPI1P3, IRGM, RP11-295P9.2, ST13P13, EEF1B2P1, RP11-744H18.1, CIMIP5, ST13P15, RP11-1348G14.1, RP11-643G16.4, RP11-280O24.3, RP4-764D2.1, HSPB9, RP11-216N14.7, LPAL2, GAPDHP74,
RP11-467H10.1, TMPRSS12, RPL5P4, RPL23AP48, EEF1B2P7, TMEM105, ATP5PDP4, SERBP1P6, DOCK8-AS1, TPT1P5, PARP1P1, EEF1A1P30, AC073333.1, SEC14L6, RP11-577H5.1, RPL5P23, RPS4XP1, HMGB1P14, HNRNPA1P14, ACKR2, ZNF726, SDR42E1, RIPPLY3, HSPA8P14, AL136097.1,
RP11-438L7.3, GAPDHP72, RPSAP21, UBE3AP2, CTB-52I2.4, YWHAEP5, TPM3P6, HNRNPLP2, HERC2P10, NPIPB6, HSP90AB4P, AC064850.4, ASZ1, CYP2B7P, AICDA, BCL2L15, RP11-294O2.1, TNPO1P1, RNF222, ZNF876P, RPL10AP1, MKRN9P, CLNK, LCTL, RP11-767N6.2,
CTRC, RP11-618N24.1, YBX1P10, RP4-682C21.2, GAPDHP70, RPSAP6, GAPDHP25, SDR16C6P, HRH4, TPT1P12, GUSBP5, RP5-1063M23.3, NPM1P25, SLC25A3P2, RPSAP14, AC026248.1, ADGRE4P, BNIPL, TFF2, AC017035.2, NPM1P26, HSPA9P1, HSPD1P16, RP11-927P21.5, GAPDHP76,
TNPO1P2, RP11-328C8.2, SMG1P6, BMS1P8, NPM1P27, TPT1P14, HMGB1P11, BEND2, CTD-2270N23.1, NBPF2P, HNRNPA1P53, AC109486.1, MAP3K15, RP11-516A11.1, GTF2IP5, TPT1P4, CFAP74, HMGB1P3, RP11-379K17.5, RPL7P11, G6PC1, EEF1B2P4, NANOG, IPO8P1, RPSAP47,
CH17-260O16.1, SKP1P1, RPL24P7, ATP5F1AP3, EEF1GP3, LDHBP1, GAPDHP65, ACTG1P9, RP11-1H15.1, ASMT, RP11-439L8.2, SNTN, PRR27, RP3-403A15.5, ATP5F1AP2, SLC60A1, RP11-364B6.2, DNAAF6, TMPRSS11B, ZNF681, RPL5P30, SWSAP1, HNRNPA1P50, CYP4A11, LCN15,
AC139143.2, AP000687.1, RGPD3, C16orf95, GAPDHP61, HSP90B2P, CCT8P1, FTH1P7, SEC14L1P1, HSP90AB7P, ZFP42, CTB-134H23.3, SLC4A5, RPL7AP60, ACTG1P10, PTPN7, CYP21A2, HERC2P4, BMS1P10, ANKS4B, RP11-64K7.1, TTC16, RP11-281O15.7, ILDR1, CAP2P1,
PLEKHS1, HMGB1P31, ST13P5, PRDX3P1, BMS1P15, TMPRSS11BNL, AC019181.3, ST8SIA6, NLRP12, RPL23AP18, ONECUT3, RP5-875O13.6, KCNAB3, ALDOAP1, RP11-507E23.1, RP11-33O4.2, POU5F1B, VWFP1, ZNF321P, HNRNPA1P35, CATSPERB, RPL5P24, EIF3EP1, VSX1, RP11-259P15.3
